Organism: Homo sapiens
Source: Harmonizome dataset PFOCR Pathway Figure Associations 2024
Set type: pathway
Association: protein-pathway associations extracted from figures in published literature
Measurement: association by literature curation

Genes (17):
ATM BID CAD CASP12 CASP2 CASP6 CASP7 CASP9 DAXX DIABLO FADD GZMB HRK HTRA2 NEB TNF TRAF2

Gene list: PMC10905894__F4
Molecular mechanism of resveratrol promoting differentiation of preosteoblastic MC3T3-E1 cells based on network pharmacology and experimental validation (Pathway Figure Optical Character Recognition, )
Study: PMC10905894
Link: https://pfocr.wikipathways.org/figures/PMC10905894__F4.html
